Organism: Drosophila melanogaster
Source: FlyEnrichr library GO Molecular Function 2018
Set type: genes annotated to a Gene Ontology molecular function

Genes (9):
Acat2 CG4592 CG4594 CG4598 CG8778 HIPP1 Mfe2 Mtpalpha Mtpbeta

Gene set: enoyl-CoA hydratase activity (GO:0004300)
